absent suckling reflex
Mus musculus, Mouse Genome Informatics, Mammalian Phenotype annotations of single-gene genotypes

inability to orient and open/close mouth in sucking pattern in response to external light touching or stroking of the chin

Identifier: MP:0001435
Synonyms: absent rooting reflex; absent rooting response; no suckling reflex
Parent terms: is a abnormal suckling reflex

Genes whose perturbation gives this phenotype (14):
- Abca12 (ATP-binding cassette, sub-family A member 12): Abca12<el12>/Abca12<el12> PMID:18802465
- Cdk5 (cyclin dependent kinase 5): Cdk5<tm1Kul>/Cdk5<tm1Kul> PMID:8855328
- Clcf1 (cardiotrophin-like cytokine factor 1): Clcf1<tm1Zou>/Clcf1<tm1Zou> PMID:19098279
- Cntfr (ciliary neurotrophic factor receptor): Cntfr<tm1Gdy>/Cntfr<tm1Gdy> PMID:7585948
- Dhcr7 (7-dehydrocholesterol reductase): Dhcr7<tm1Gst>/Dhcr7<tm1Gst> PMID:11560960
- Dync1h1 (dynein cytoplasmic 1 heavy chain 1): Dync1h1<Loa>/Dync1h1<Loa> PMID:12730604
- Grin1 (glutamate receptor, ionotropic, NMDA1 (zeta 1)): Grin1<tm2Blt>/Grin1<tm2Blt> PMID:10818139
- Grin2b (glutamate receptor, ionotropic, NMDA2B (epsilon 2)): Grin2b<tm1Mim>/Grin2b<tm1Mim> PMID:8789948
- Igf2r (insulin-like growth factor 2 receptor): Igf2r<tm1Stw>/Igf2r<+> PMID:8001817
- Inhba (inhibin beta-A): Inhba<tm1Zuk>/Inhba<tm1Zuk> PMID:7885473
- Kcnj13 (potassium inwardly-rectifying channel, subfamily J, member 13): Kcnj13<tm1(KOMP)Vlcg>/Kcnj13<tm1(KOMP)Vlcg> PMID:26402555
- Ntrk2 (neurotrophic tyrosine kinase, receptor, type 2): Ntrk2<tm1Bbd>/Ntrk2<tm1Bbd> PMID:8402890
- Pou4f1 (POU domain, class 4, transcription factor 1): Pou4f1<tm1Nat>/Pou4f1<tm1Nat> PMID:8876243
- Slc27a4 (solute carrier family 27 (fatty acid transporter), member 4): Slc27a4<wrfr>/Slc27a4<wrfr> PMID:12697906
